mitochondrial complex I intermediate assembly complex
Drosophila melanogaster, Gene Ontology annotations

A protein complex involved in mitochondrial respiratory chain complex I (MCI) assembly. The mitochondrial complex I intermediate assembly (MCIA) complex is an inner mitochondrial membrane complex required for the aggregation, arrangement and bonding together of the subunits of the ND2-module of MCI. In humans, the MCIA complex is formed from NDUFAF1, ACAD9, ECSIT, TMEM126B, TMEM186 and COA1.

Identifier: GO:0160295
Synonyms: MCIA complex; mitochondrial CI assembly complex
Parent terms: is a inner mitochondrial membrane protein complex
Aspect: cellular component
Evidence codes: IDA direct assay

Genes annotated directly (5):
- CG13392 (uncharacterized protein): part of, IDA PMID:34386730
- CG4627 (uncharacterized protein): part of, IDA PMID:34386730
- CIA30 (Complex I intermediate-associated protein, 30 kDa): part of, IDA PMID:34386730
- ECSIT (ECSIT): part of, IDA PMID:34386730
- Egm (Enigma): part of, IDA PMID:34386730
